GOCC_CATALYTIC_STEP_1_SPLICEOSOME
Mus musculus, MSigDB 2026.2.Mm, GO cellular component

catalytic step 1 spliceosome

Exact source: GO:0071012

Members (73):
Ppil4 Prpf8 Ccdc12 Magohb Casc3 Snrpd3 Plrg1 Eftud2 Dhx38 Srrm2 Crnkl1 Snrnp200 Snrpe Cdc5lrt9 Snrpb Snrpf Rbm8a Cwc22 Sf3b6 Eif4a3l1 Snw1 Bud31 Ppil1 Cdc5lrt8 Snrpg
Prpf19 Bcas2 Syf2 Sf3b2 Magoh Slu7 Cdc40 Sf3b4 Sf3b1 Rbm22 Snrpd1 Frg1 Bud13 Snrpa1 Eif4a3 Phf5a Snrpb2 Dhx16 Snrpd2 Rbmx2 Xab2 Dhx8 Ppil2 Snip1 Eif4a3l2
Cwc25 Cwc22rt3 Ppwd1 Srrm1 Isy1 Aqr Cir1 Sf3b3 Snrnp40 Sf3a2 Cactin Ppie Wdr70 Sf3b5 Fam32a Kin Sf3a1 Yju2 Prkrip1 Cwc15 Cdc5l Sf3a3 Psme3ip1
